Signature: Leukemia_Mullighan07_744genes
Species: Homo sapiens
Database: GeneSigDB
Description: Supplementary Table 5. 744 U133A probe sets differentially expressed between MLL-rearranged and MLL-wild type pediatric AML cases
Tissue: Leukemia
Study organism: Human
Platform: affy_U133A
Source paper: PMID 17597811, SuppTable51

Genes (626):
ABCA7, ABCA8, ABCB1, ABCC4, ABHD10, ABHD17A, ABHD2, ABR, AC026703.1, ACTR2, ADARB1, ADCY7, ADCY9, ADGB, ADK, ADNP2, ADRB2, ADRM1, AGRN, AK2, AKR7A2, AKR7A3, AL355922.1, AL590822.1, ALDH3A2,
ANP32CP, AP001062.8, AP1B1, AP5S1, APOBR, APP, AQP4, AREG, ARHGAP1, ARHGAP11A, ARHGAP45, ARHGEF3, ARHGEF40, ARL6IP5, ARPC1B, ARPC2, ARPC4-TTLL3, ASAP3, ASPSCR1, ATG3, ATP1B1, ATP2A3, ATP2C1, ATP6V0E1, ATP8B4,
B4GALT1, BAALC, BAIAP3, BARX2, BATF, BCAT1, BCKDHB, BCRP6, BEGAIN, BID, BIN1, BMP5, BORCS6, BRD8, BTG3, BTN3A3, C11orf21, C11ORF48, C1orf174, C1orf54, C1RL, CA4, CACNG5, CALM1, CAND2,
CAPG, CASP1, CAT, CAV1, CAVIN1, CBFB, CCL23, CCND3, CCNG1, CCR1, CD1E, CD200, CD2BP2, CD300C, CD302, CD3D, CD99, CDC42EP3, CDH16, CEBPA, CEBPG, CEP170P1, CEP63, CETP, CHD1L,
CHD3, CHI3L1, CIAO2B, CIRSR, CKB, CLEC3B, CLIP3, CLMN, CLN3, CLTB, CLTCL1, CNIH4, CNPY3, COA3, COLGALT1, COMMD4, COMMD8, COX8A, CSAD, CSF2RA, CSPG4, CSTA, CTDSPL, CTSA, CXCL2,
CXCL8, CXCR2, CXCR4, CYBA, CYP2E1, CYTH4, CYTL1, DACH1, DAPK1, DCPS, DCUN1D4, DDX23, DENND2D, DEPTOR, DEXI, DHRS7B, DLC1, DLEU1, DMAC2, DNAAF4, DNAH2, DNAJC1, DNAJC12, DNM2, DNPH1,
DPEP2, DPT, DUSP7, DYNLL1, EAF2, EDN2, EEF1D, EFCAB6, EFHC2, EFHD2, EGFL7, EGR3, EHBP1L1, EIF4EBP2, ELF3, ELF4, ELMO1, ELMO3, ENO1, EPHB3, EPS15, EVI2A, EVI2B, EXOSC4, FADD,
FAH, FAM117A, FAM120A, FAM171A1, FAM53B, FBXW4, FCER1A, FCGR1A, FCGR2C, FDFT1, FES, FLNA, FOSL2, FRAT2, FSCN1, FUCA1, FUT2, FUT7, FXYD6, FZD2, GABRE, GAS7, GGT5, GLG1, GLYR1,
GNA12, GNS, GOLGA8IP, GRB2, GRN, GS1-164F24.1, GSDMB, GTPBP3, GTSE1, HACD1, HCLS1, HDAC6, HEXB, HGF, HIC2, HIP1R, HIRIP3, HLA-DRB4, HLF, HNRNPA1P3, HNRNPU, HOMER3, HOXA10, HOXA4, HOXA5,
HOXA6, HOXA7, HOXB2, HOXB9, HPGD, HPGDS, HS2ST1, HSD17B12, HSF4, HSPA1B, HSPB2, HTATIP2, HYAL2, ID2, IFI44, IFIT1, IFITM1, IFNGR2, IGF2R, IGFBP7, IGFLR1, IGHV5-78, IKZF1, IL10RB, IL17RA,
IL1RN, IL2RA, IL6R, INSR, IPCEF1, IQCE, IQSEC1, IRAG2, IRAK1, IRF8, ISG20L2, ISOC1, ISYNA1, ITGA7, ITGAV, ITGAX, ITGB2, ITGB7, ITM2A, JAK1, JMJD1C, JUND, KATNB1, KCTD13, KHNYN,
KIAA0930, KIR3DL2, KLC1, KMT2A, KNG1, KRI1, KRT10, KRT18, KRTAP5-8, LAMA5, LAMB2, LAMC3, LAMP1, LAPTM5, LAT2, LCP1, LGALS1, LHFPL2, LILRA1, LILRA2, LILRB2, LILRB4, LMAN2, LOXL1, LPCAT1,
LRFN4, LRP6, LRRC20, LST1, LTB4R, LUZP1, LYST, M6PR, MACIR, MAF, MAGEF1, MALT1, MANSC1, MAPK13, MAPRE2, MAST4, MBIP, MBNL1, MCF2L, MCTP2, MDK, MED8, MEIS1, METAP1, MFSD1,
MGST2, MICAL1, MLLT10, MLX, MMP2, MPL, MPPE1, MR1, MRC1, MROH7, MRPL33, MRPL34, MRPL35, MRPS2, MRPS22, MRTFA, MTMR9, MUC4, MVB12B, MYH10, MYH11, MYO1F, MYO5C, MYRF, NAA16,
NAGK, NAGPA, NBL1, NDUFB8, NDUFC1, NDUFS7, NET1, NHERF2, NID2, NINJ2, NIPBL, NIT2, NKG7, NLRP3, NOVA2, NPM1, NPR3, NPY4R, NR2F2, NUBP1, NUDT11, NUP210, NUP50, NUP62, NXT2,
OAZ1, OGG1, OLA1, OPN1SW, OPRL1, OSBPL8, OXLD1, P2RX3, P4HB, PAGR1, PAQR4, PARL, PBX2, PBX3, PCNX1, PCYT1A, PECAM1, PER2, PGF, PIGF, PILRA, PITPNA, PITPNB, PKM, PLD3,
PLOD1, PLPBP, PLXNB2, PLXNC1, PMAIP1, PMM1, POLD4, POLE, POLR2J3, POU4F1, PPARD, PPID, PPIF, PPL, PPP1R16B, PPP1R3D, PPT2, PRDX1, PRF1, PRKCD, PRKCQ, PRMT2IP, PSD4, PSEN1, PSMB8,
PSMD11, PTAFR, PTGIR, PTH2R, PTK2B, PTP4A3, PTPN14, PTPN2, PTPN22, PTPN9, PTPRCAP, PUDP, PYCARD, PYCR1, QTMAN, RAB27A, RAB29, RAB4B, RAB6A, RAC2, RANBP2, RANGRF, RASL10A, RASSF2, RASSF4,
RASSF7, RBBP8, RBKS, RBM23, RBPMS, RCAN1, RECK, REPS1, RGS14, RHOB, RHOT2, RIPOR1, RMND5B, RNASE2, RNASE3, RNASE6, RNF167, RNF19B, RP1-170O19.21, RP11-404K5.1, RP11-785H5.1, RP11-89N17.1, RP4-581F12.2, RPL31, RPL36,
RPP40, RPS21, RPS6KA1, RRBP1, RRP7A, RRP8, RUNX1, RUNX1T1, RXRA, RXYLT1, S100A4, S100A6, SAC3D1, SAFB2, SCPEP1, SDF4, SDHB, SDHD, SEC23B, SEL1L3, SELPLG, SEPHS2, SEPTIN11, SERPINB8, SERPINE2,
SFMBT1, SH3GLB2, SIDT1, SIPA1, SIPA1L1, SIRPA, SIRPB1, SLA, SLC12A4, SLC13A3, SLC15A2, SLC16A3, SLC18A2, SLC1A4, SLC24A3, SLC25A11, SLC27A3, SLC36A1, SLC43A3, SLC67A1, SLC68A1, SLC7A1, SLC8B1, SLC9A6, SMARCA1,
SMCO4, SMPD1, SMYD2, SNORD35A, SNRNP25, SNTB1, SNX1, SNX10, SNX17, SOX11, SPCS1, SPG21, SPI1, SPRY1, SRF, SRP72, SRSF5, SSX1, ST18, STAM, STAMBP, STAP1, STAR, STAT4, STAT5A,
STAT5B, STK32B, STOM, STS, STXBP6, SULT2A1, SYDE1, SYK, SYNGR2, SZRD1, TADA3, TAL1, TANK, TBC1D8, TBCD, TBXA2R, TDRD7, TEAD4, TFEB, TFPI, TGFA, TGFB1I1, TGFBRAP1, TGOLN2, THAP11,
TIE1, TIGAR, TIMM17B, TIMM23, TIMP3, TK2, TM4SF1, TNFRSF10B, TNFRSF21, TNFSF13, TNPO2, TNPO3, TOLLIP, TOPBP1, TOR1A, TOR1AIP1, TOR3A, TPD52, TPP1, TPSAB1, TRAF3IP3, TRAPPC10, TREH, TREX1, TRH,
TRIM16L, TRIM24, TRIM38, TRIM44, TRMT1, TSHR, TSPAN7, TTC1, TTC3, TXNRD2, UBE2E1, UNC119, UNC50, UPB1, UPF1, UQCRC1, USP34, WASF1, WDR59, YES1, Z82188.1, ZDHHC13, ZMYND8, ZNF274, ZNF318,
ZSWIM8
